Organism: Caenorhabditis elegans
Source: Alliance of Genome Resources disease annotations
Evidence codes: IEA electronic annotation

Associated genes (1):
- ndua-13 (NADH dehydrogenase): implicated via orthology, IEA based on NDUFA13 (Hsa)

Disease: nuclear type mitochondrial complex I deficiency 28
A nuclear type mitochondrial complex I deficiency that has material basis in homozygous or compound heterozygous mutation in the NDUFA13 gene on chromosome 19p13.11.
Identifier: DOID:0112095
Synonyms: MC1DN28
Parent terms: is a autosomal recessive disease; is a nuclear type mitochondrial complex I deficiency
